Organism: Mus musculus
Source: Mouse Genome Informatics, Mammalian Phenotype annotations of single-gene genotypes

Genes whose perturbation gives this phenotype (1):
- Tbx1 (T-box 1): Tbx1<tm1Bem>/Tbx1<tm1Bem> PMID:15190012

Phenotype: absent pterygoid muscle
absence of either the internal or external or of both pterygoid muscles
Identifier: MP:0004238
Parent terms: is a abnormal pterygoid muscle morphology
